Set: MYCN-21190229-SHEP-21N-HUMAN
Species: Homo sapiens
Database: Harmonizome dataset ChEA Transcription Factor Binding Site Profiles
Study: PMID:21190229
Set type: transcription factor binding site profile
Association: gene-transcription factor binding site profile associations from low-throughput or high-throughput transcription factor functional studies
Measurement: association by data aggregation

Genes (344):
SAE1, NUF2, FOXRED1, NCLN, NIP7, ZNF283, JAM2, TEX2, SGK2, SPRY3, ZNF556, ERBB4, PUS7L, FAM111B, KIF11, TWNK, PITX2, ATG12, CDCA3, TIMELESS, SLCO5A1, POGZ, MC4R, PAG1, AMPD3,
KCTD16, TGFBR1, PAQR5, NOVA1, IRX5, COXFA4, DISC1, MTERF3, TMCO5A, SENP8, WDR76, NLN, MTBP, COX17, USPL1, CREB3L4, AK2, PIK3AP1, NEFH, FZD3, PASK, ZNF573, UBE2C, NDC1, OBSCN-AS1,
GRID1, CA12, IVNS1ABP, TEDC2, DIDO1, LIPT1, KHDRBS3, OR4K2, DOCK3, AIRIM, LIN52, MED7, HDDC3, MYO5B, MSX2, PTGER2, ZNF524, CKLF, RPS15A, NPL, ZNF502, SLC2A4, RMI1, INA, RANBP17,
NFATC3, SLC9A8, PFDN4, SH3RF2, KIF22, ZNF239, MED23, CDC25A, SLC7A2, DTWD2, CPEB4, CENPQ, NUDCD1, TROAP, GALNT16, EPCIP, CDC6, GAN, SLC25A53, EPM2AIP1, LSM3, ELL3, CHEK1, FRA10AC1, HERC2,
ASPH, PAM16, OAS3, MSR1, TUBGCP4, CLDN10, CIBAR1, DARS2, MANEAL, SART3, CDRT4, ERICH1, POFUT1, CYP27B1, DCHS2, TBXAS1, PIGF, BOD1L1, SZT2, PFAS, ESRRG, RAET1E, PHF5A, SHC4, NME2,
CHPT1, SMPD3, SLC26A2, CLEC4A, INPP5D, UGGT2, GAS8-AS1, FAXC, HLA-DPB1, TTK, CCDC15, BLK, AKAP1, ZNF320, CENPW, KIF4A, INPP4A, LOC401442, CLN6, FABP5P3, CENPL, MRPL39, BOLA3, ST8SIA4, SLC6A15,
SLC5A4, HAL, DTL, MEIS1, NAE1, METTL1, ENSA, WDR33, FANCI, ZBTB21, PELP1, CPLX2, RALGAPA2, TMEM266, ANKFY1, CABP1, HMGB3, SDE2, STX18, CHM, ZWILCH, ZNF77, COL21A1, STIM2, CCP110,
CAPN7, RABL3, UTP18, PBX4, TTC33, DLGAP5, MRPL13, GPLD1, ALK, PTPRC, GTF3A, MRPL27, DCUN1D2, FRY, KLHDC9, ANAPC11, FBXO16, GHITM, PCDH7, RFT1, USP1, JAGN1, ZBTB9, ERN2, POU4F1,
TEC, ITGB3BP, TESMIN, URI1, NR6A1, ETV5, CRLF3, ARHGAP11A, PPP5C, RAD18, DCX, CCNB1IP1, PPM1B, CLCN6, STRBP, CDCA8, PHF19, LYAR, SPRR3, CTAG2, SYT15, CLYBL, TXNDC16, ZNF706, CENPU,
ZNF543, ESRP1, NUP93, C1orf162, PIM1, CACNB4, DDX4, DCP2, SAAL1, IQCB1, MAD2L1, RBM14, TAP2, POLD3, TMEM31, SLC22A13, ZNF660, DCTN6, NGLY1, IQGAP2, MIR600HG, RRP1B, XPO7, ABCC4, EMG1,
WDFY2, CYP39A1, DCLRE1C, RAD51AP1, ZNF300, SPC25, MTFR2, AURKB, PPFIA3, NUFIP1, EEF1A1, C1QL4, USP2, EAF2, RASSF5, MSH5, TMEM186, NDC80, PHF20L1, KNTC1, ZNF671, CFAP97, CDH18, ELMOD1, RARRES1,
PLXNC1, PPIL6, KRT8P12, DEFB116, LINC01559, EME1, MLH1, CNTFR, GATA2, ULK4P2, TMEM38B, EPB41L4B, NOSTRIN, CREB5, LIG1, GTPBP8, TMEM255A, TMEM126B, MBTD1, LINC02912, RECQL5, DBF4B, NRG1, ZNF420, HDHD2,
CAMKK1, PDE4A, KCNC2, XRCC4, MPEG1, MIR1915HG, GAP43, FEN1, RBBP6, SLC4A8, SGK3, FOXM1, PCDHB10, CHIC1, MRPL21, WDR4, SPMIP4, MPL, CUL3, FARP1, DSEL, GPR3, ZNF678, HSD17B2, VIPAS39,
COA8, KIAA0753, IPO5, TTLL11, CLPB, TRNAU1AP, GPRASP1, POLR2M, EVA1C, CT55, CLDN23, AGPAT5, SACS, SLC60A1, KLHL3, MMACHC, TXNDC15, FLVCR1, CDC7
